Phenotype: chemical compound accumulation: decreased (heme a)
Species: Saccharomyces cerevisiae S288C
Database: Saccharomyces Genome Database phenotype annotations
Parent terms: is a chemical compound accumulation: decreased

Genes whose perturbation gives this phenotype (2):
- COX15 (Cox15p): reduction of function, classical genetics, drastic reduction in heme a levels relative to wt in mitochondria from the G95R variant PMID:42001949
- PET117 (Pet117p): null, classical genetics, dramatic decrease in heme a levels PMID:27998984
